nitrate metabolic process
Mus musculus, Gene Ontology annotations

The chemical reactions and pathways involving nitrates, inorganic or organic salts and esters of nitric acid.

Identifier: GO:0042126
Synonyms: nitrate metabolism
Parent terms: is a oxoacid metabolic process; is a reactive nitrogen species metabolic process
Child terms with annotated genes: nitrate catabolic process (1)
Aspect: biological process
Evidence codes: IBA biological aspect of ancestor; IEA electronic annotation; ISO sequence orthology

Genes annotated directly (3):
- Mtarc1 (mitochondrial amidoxime reducing component 1): involved in, IBA; IEA; ISO
- Mtarc2 (mitochondrial amidoxime reducing component 2): involved in, IBA; IEA; ISO
- Thap4 (THAP domain containing 4): involved in, ISO

Further genes annotated to more specific terms (1):
Por
